Relations of Homo sapiens PGAP1 in curated interaction databases, through Pathway Commons

PGAP1 interacts with ATP1B4 (BioGRID) [PMID 26186194]; BTNL8 (BioGRID) [PMID 26186194]; CANX (BioGRID) [PMID 35271311]; CHRNA4 (BioGRID) [PMID 33961781]; CHRNB4 (BioGRID) [PMID 33961781]; CLGN (BioGRID) [PMID 33961781]; DISC1 (IntAct/BioGRID) [PMID 29961565]; E2F3 (IntAct) [PMID 22157815]; HNF4A (BIND) [PMID 14988562]; HTR3C (BioGRID) [PMID 26186194]; HYOU1 (BioGRID) [PMID 33961781]; ISLR (IntAct/BioGRID) [PMID 26186194, 28514442]; ITM2B (BioGRID) [PMID 26186194]; MAP1LC3A (BioGRID) [PMID 22963397]; MCOLN3 (IntAct/BioGRID) [PMID 26186194, 28514442]; MYC (IntAct) [PMID 17353931]; NCEH1 (IntAct/BioGRID) [PMID 28514442]; NRG1 (IntAct/BioGRID) [PMID 26186194, 28514442, 33961781]; NXPE2 (BioGRID) [PMID 33961781]; PLTP (BioGRID) [PMID 26186194]; PON2 (BioGRID) [PMID 26186194]; PTCHD3 (BioGRID) [PMID 33961781]; SCGB1D1 (IntAct/BioGRID) [PMID 28514442, 33961781]; SIRT3 (IntAct/BioGRID) [PMID 19343720]; TCTN2 (IntAct/BioGRID) [PMID 28514442, 33961781].
PGAP1 interacts with TECTA (BioGRID) [PMID 33961781]; TGOLN2 (BioGRID) [PMID 35696571]; TRIM67 (BioGRID) [PMID 36215168]; TTYH1 (BioGRID) [PMID 33961781]; UPK1A (IntAct/BioGRID) [PMID 28514442]; VIRMA (BioGRID) [PMID 29507755].